Organism: Homo sapiens
Source: HGNC gene groups

Members (3):
- LETM1 (leucine zipper and EF-hand containing transmembrane protein 1)
- LETM2 (leucine zipper and EF-hand containing transmembrane protein 2)
- LETMD1 (LETM1 domain containing 1)

Gene group: Solute carrier family 55, LETM mitochondrial cation/proton exchangers (SLC55, LETM)
References: PMID:33260588, PMID:36321428.
Identifier: HGNC group 2205
Parent terms: subgroup of Solute carrier families (SLC)
